microRNA set: KDM6B
Species: Homo sapiens
Database: miEAA, TransmiR Transcription factors precursor

microRNAs (67):
hsa-mir-4707 hsa-mir-6802 hsa-mir-6755 hsa-mir-6791 hsa-mir-6859-3 hsa-mir-6804 hsa-mir-10396a hsa-mir-4453 hsa-mir-340 hsa-mir-4750 hsa-mir-216a hsa-mir-6869 hsa-mir-588 hsa-mir-1302-10 hsa-mir-4755 hsa-mir-4498 hsa-mir-3146 hsa-mir-619 hsa-mir-648 hsa-mir-6859-1 hsa-mir-4695 hsa-mir-5695 hsa-mir-8078 hsa-mir-4741 hsa-mir-4651
hsa-mir-3611 hsa-mir-647 hsa-mir-6883 hsa-mir-6766 hsa-mir-1914 hsa-mir-6800 hsa-mir-4512 hsa-mir-3128 hsa-mir-5088 hsa-mir-6514 hsa-mir-1302-2 hsa-mir-4646 hsa-mir-4485 hsa-mir-4519 hsa-mir-4530 hsa-mir-6803 hsa-mir-4727 hsa-mir-1322 hsa-mir-3140 hsa-mir-6769a hsa-mir-3648-2 hsa-mir-6799 hsa-mir-200c hsa-mir-1290 hsa-mir-7106
hsa-mir-1292 hsa-mir-6751 hsa-mir-4749 hsa-mir-4435-1 hsa-mir-1302-3 hsa-mir-762 hsa-mir-141 hsa-mir-6716 hsa-mir-6125 hsa-mir-1302-11 hsa-mir-4793 hsa-mir-4289 hsa-mir-555 hsa-mir-6762 hsa-mir-1539 hsa-mir-8057 hsa-mir-4435-2
